Sporobolus stapfianus: curated Gene Ontology annotations
Source: UniProt-GOA
Evidence codes: TAS traceable author statement

response to water deprivation (biological process, GO:0009414)
- O04818 (lactoylglutathione lyase): involved in, TAS PMID:18943070
